Organism: Gallus gallus
Source: miEAA, miRBase Seed family mature

microRNAs (1):
- gga-miR-3524b-3p

microRNA set: ACAGAAU
